ganglioside biosynthetic process
Rattus norvegicus, Gene Ontology annotations

The chemical reactions and pathways resulting in the formation of gangliosides that begins with the synthesis of a tetrasaccharide core Gal-beta-1,3-GalNAc-beta-1,4-Gal-beta-1,4-Glc-ceramide. This core can be further elongated with the sequential addition of various carbohydrate units including the addition of one or more sialic acid residues.

Identifier: GO:0001574
Synonyms: ganglio-series glycosphingolipid biosynthesis; ganglioside anabolism; ganglioside biosynthesis; ganglioside formation; ganglioside synthesis
Parent terms: is a ganglioside metabolic process; is a glycosphingolipid biosynthetic process; is a ceramide biosynthetic process
Aspect: biological process
Evidence codes: IBA biological aspect of ancestor; IDA direct assay; IEA electronic annotation; ISO sequence orthology; ISS sequence or structural similarity

Genes annotated directly (6):
- B4galnt1 (beta-1,4-N-acetyl-galactosaminyl transferase 1): acts upstream of or within, ISO | involved in, IDA PMID:3140234; ISS; IBA; ISO
- B4galt6 (beta-1,4-galactosyltransferase 6): involved in, ISS; IEA; ISO
- St3gal2 (ST3 beta-galactoside alpha-2,3-sialyltransferase 2): involved in, IDA PMID:8144500; IEA; ISO
- St6galnac3 (ST6 N-acetylgalactosaminide alpha-2,6-sialyltransferase 3): involved in, IBA
- St6galnac5 (ST6 N-acetylgalactosaminide alpha-2,6-sialyltransferase 5): involved in, IBA
- St6galnac6 (ST6 N-acetylgalactosaminide alpha-2,6-sialyltransferase 6): acts upstream of or within, ISO

Genes annotated directly: involved in, ISO (4):
B3galt4, St3gal3, St8sia4, St8sia6

Genes annotated directly: involved in, IEA; ISO (4):
- B4galt5 (beta-1,4-galactosyltransferase 5)
- St3gal1 (ST3 beta-galactoside alpha-2,3-sialyltransferase 1)
- St8sia2 (ST8 alpha-N-acetyl-neuraminide alpha-2,8-sialyltransferase 2)
- St8sia3 (ST8 alpha-N-acetyl-neuraminide alpha-2,8-sialyltransferase 3)
